microtubule
Gallus gallus, Gene Ontology annotations

Any of the long, generally straight, hollow tubes of internal diameter 12-15 nm and external diameter 24 nm found in a wide variety of eukaryotic cells; each consists (usually) of 13 protofilaments of polymeric tubulin, staggered in such a manner that the tubulin monomers are arranged in a helical pattern on the microtubular surface, and with the alpha/beta axes of the tubulin subunits parallel to the long axis of the tubule; exist in equilibrium with pool of tubulin monomers and can be rapidly assembled or disassembled in response to physiological stimuli; concerned with force generation, e.g. in the spindle.

Identifier: GO:0005874
Synonyms: microtubuli; microtubulus
Parent terms: is a polymeric cytoskeletal fiber; part of microtubule cytoskeleton
Child terms with annotated genes: spindle microtubule (54); nuclear microtubule (1); cytoplasmic microtubule (65); dendritic microtubule (3); microtubule end (21)
Aspect: cellular component
Evidence codes: IBA biological aspect of ancestor; IEA electronic annotation; ISS sequence or structural similarity

Genes annotated directly (8):
- TPPP2 (tubulin polymerization promoting protein family member 2): colocalizes with, IBA
- DNM1L (dynamin 1 like): colocalizes with, IEA | is active in, IBA
- MID2 (midline 2): colocalizes with, IBA; IEA
- MAPRE1 (microtubule associated protein RP/EB family member 1): is active in, ISS | located in, ISS; IEA
- KIF2A (kinesin heavy chain member 2A): colocalizes with, IEA | is active in, IBA
- DCTN1 (dynactin subunit 1): located in, ISS
- TPPP3 (tubulin polymerization promoting protein family member 3): colocalizes with, IBA
- DPP9 (dipeptidyl peptidase 9): part of, IEA

Genes annotated directly: colocalizes with, IEA (6):
CDK5RAP3, BAG2, FAM179B, SYBU, APC, HSPH1

Genes annotated directly: located in, IEA (48):
ARHGEF2, KLC1, POLB, NDRG1, SEPTIN9, KLC2, CEP57, NAV3, TCP11L1, MID1, CAMSAP2, DYNC1H1, FHDC1, TUB5A, A0A8V1A189, KATNAL2, A0A3Q2U7S4, CAMSAP1, TUBG1, CCT2, CCT8, DYNC2H1, SIRT2, CFAP100, DYNLRB2,
WDR47, FGF13, CCT4, SARM1, CAPN6, TPX2, SHTN1, SPAST, LRPPRC, CDK5RAP2, DLG1, KIF11, TUBB3, KATNAL1, CCT7, DYNLRB1, NUSAP1, MAP7D2, CSPP1, A0A8V0ZE00, ASPM, MTA1, DYNC1I2

Genes annotated directly: is active in, IBA (29):
KIF23 KIF15 KIF3C MX1 KIF24 DCDC2B AKNA KIF5B KIF21B KIF16B KIF1B DNM1 KIF27 KIF28P AKNAD1 KIF2B KIF13A KIF21A MTCL1 KIF13B SOGA3 CDK2AP2 OPA1 DNM3 KIF20AL
KIF6 KIF7 KIF1A DCDC2

Genes annotated directly: is active in, IBA | located in, IEA (38):
- A0A1L1RJP8
- A0A8V0XVF0
- CCDC66 (coiled-coil domain containing 66)
- CENPE (centromere protein E)
- GAS8 (growth arrest specific 8)
- KIF14 (kinesin family member 14)
- KIF9 (kinesin family member 9)
- LOC100857858 (tubulin alpha-1C chain-like)
- LOC100859737 (tubulin alpha-1A chain-like)
- LOC107051263 (fibronectin type III and SPRY domain-containing protein 1-like)
- MACF1 (microtubule-actin crosslinking factor 1)
- MAP1A (microtubule associated protein 1A)
- MAP1B (microtubule associated protein 1B)
- MAP1S (microtubule associated protein 1S)
- MAP6 (microtubule associated protein 6)
- P09203
- P09206
- P09642
- P09643
- P09644
- P09645
- P09652
- RADIL (Rap associating with DIL domain)
- SOGA1 (suppressor of glucose, autophagy associated 1)
- TUBA1A (tubulin alpha 1a)
- TUBA3E (tubulin alpha-3 chain-like)
- TUBA4AL (tubulin alpha 4A like)
- TUBA8A (tubulin alpha 8A)
- TUBA8B (tubulin alpha 8B)
- TUBAL3 (tubulin alpha like 3)
- TUBB (tubulin beta class I)
- TUBB1 (tubulin beta 1 class VI)
- TUBB2A (tubulin, beta 2A class IIa)
- TUBB2B (tubulin beta 2B class IIb)
- TUBB4B (tubulin beta 4B class IVb)
- TUBB6 (tubulin beta 6 class V)
- TUBD1 (tubulin delta 1)
- TUBE1 (tubulin epsilon 1)

Genes annotated directly: is active in, IEA (4):
MATCAP1, TPGS2, TPGS1, TTLL1

Further genes annotated to more specific terms (106):
- CALM1 (calmodulin 1)
- EFHC2 (EF-hand domain containing 2)
- SKA3 (spindle and kinetochore associated complex subunit 3)
- CENPV (centromere protein V)
- CHMP3 (charged multivesicular body protein 3)
- PIERCE1 (piercer of microtubule wall 1)
- HNRNPU (heterogeneous nuclear ribonucleoprotein U)
- EFHC1 (EF-hand domain containing 1)
- KIF20B (kinesin family member 20B)
- KNSTRN (kinetochore-localized astrin/SPAG5 binding protein)
- KLHL22 (kelch like family member 22)
- CLIP4 (CAP-Gly domain containing linker protein family member 4)
- MNS1 (meiosis specific nuclear structural 1)
- RMDN1 (regulator of microtubule dynamics 1)
- SAXO2 (stabilizer of axonemal microtubules 2)
- CYLD (CYLD lysine 63 deubiquitinase)
- NCKAP5 (NCK associated protein 5)
- CCDC173L (coiled-coil domain containing 173-like)
- SPAG8 (sperm associated antigen 8)
- ARHGAP18 (Rho GTPase activating protein 18)
- RIBC2 (RIB43A domain with coiled-coils 2)
- CFAP20 (cilia and flagella associated protein 20)
- EFHB (EF-hand domain family member B)
- RMDN3 (regulator of microtubule dynamics 3)
- HAUS1 (HAUS augmin like complex subunit 1)
- MAPRE2 (microtubule associated protein RP/EB family member 2)
- FAM161B (family with sequence similarity 161, member B)
- RAB11A (RAB11A, member RAS oncogene family)
- CHMP1B (charged multivesicular body protein 1B)
- TEKT5 (tektin 5)
- CFAP96 (cilia and flagella associated protein 96)
- KIF18A (kinesin family member 18A)
- HAUS2 (HAUS augmin like complex subunit 2)
- TUBGCP3 (tubulin gamma complex associated protein 3)
- PARP4 (poly(ADP-ribose) polymerase family member 4)
- TOGARAM2 (TOG array regulator of axonemal microtubules 2)
- IFT70A (intraflagellar transport 70A)
- ENKUR (enkurin, TRPC channel interacting protein)
- CHMP2A (charged multivesicular body protein 2A)
- CHMP2B (charged multivesicular body protein 2B)
- CSNK1D (casein kinase 1 delta)
- TENT5C (terminal nucleotidyltransferase 5C)
- LOC121108481 (spindle and kinetochore-associated protein 1-like)
- SERP1 (stress associated endoplasmic reticulum protein 1)
- GAS2L2 (growth arrest specific 2 like 2)
- HAUS8 (HAUS augmin like complex subunit 8)
- SLAIN1 (SLAIN motif family member 1)
- CEP162 (centrosomal protein 162)
- CLMP (CXADR like membrane protein)
- CFAP161 (cilia and flagella associated protein 161)
- KIF18B (kinesin family member 18B)
- ABRAXAS2 (abraxas 2, BRISC complex subunit)
- TEKT2 (tektin 2)
- PLK1 (polo like kinase 1)
- TMEM214 (transmembrane protein 214)
- GTSE1 (G2 and S-phase expressed 1)
- DCXR (dicarbonyl and L-xylulose reductase)
- SPACA9 (sperm acrosome associated 9)
- FAM110A (family with sequence similarity 110 member A)
- CCDC57 (coiled-coil domain containing 57)
- SLAIN2 (SLAIN motif family member 2)
- SKA1 (spindle and kinetochore associated complex subunit 1)
- LOC100859468 (SLAIN motif-containing protein-like)
- CIMIP2C (ciliary microtubule inner protein 2C)
- SNPH (syntaphilin)
- NME7 (NME/NM23 family member 7)
- CFAP45 (cilia and flagella associated protein 45)
- CFAP68 (cilia and flagella associated protein 68)
- ENKD1 (enkurin domain containing 1)
- MAP10 (microtubule associated protein 10)
- CCSAP (centriole, cilia and spindle associated protein)
- SPMIP6 (sperm microtubule inner protein 6)
- SKA2P1
- CFAP126 (cilia and flagella associated protein 126)
- APC2 (APC2, WNT signaling pathway regulator)
- CLASP2 (cytoplasmic linker associated protein 2)
- HAUS6 (HAUS augmin like complex subunit 6)
- HAUS3 (HAUS augmin-like complex, subunit 3)
- AURKB (aurora kinase B)
- CHMP4C (charged multivesicular body protein 4C)
- FAM161A (family with sequence similarity 161 member A)
- MAPRE3 (microtubule associated protein RP/EB family member 3)
- REEP2 (receptor accessory protein 2)
- ZNF804A (zinc finger protein 804A)
- CLIP2 (CAP-GLY domain containing linker protein 2)
- PAFAH1B1 (platelet activating factor acetylhydrolase 1b regulatory subunit 1)
- GRAMD3 (GRAM domain containing 3)
- NUMA1 (nuclear mitotic apparatus protein 1)
- CLIP1 (CAP-Gly domain containing linker protein 1)
- CHMP5 (charged multivesicular body protein 5)
- HID1 (HID1 domain containing)
- TPT1 (tumor protein, translationally-controlled 1)
- CUL3 (cullin 3)
- CLTC (clathrin heavy chain)
- KNTC1 (kinetochore associated 1)
- CFAP144 (cilia and flagella associated protein 144)
- CHMP7 (charged multivesicular body protein 7)
- ZW10 (zw10 kinetochore protein)
- SCTR (secretin receptor)
- MAFIP (MAFF interacting protein (pseudogene))
- KLHL21 (kelch like family member 21)
- TTL (tubulin tyrosine ligase)
- CFAP77 (cilia and flagella associated protein 77)
- EML3 (EMAP like 3)
- A0A8V0YN14
- BICD1 (BICD cargo adaptor 1)
